Organism: Homo sapiens
Source: Enrichr library Rare Diseases AutoRIF ARCHS4 Predictions
Set type: genes associated with a disease
Resource: https://amp.pharm.mssm.edu/geneshot/

Genes (200):
ATP1A3, PAK3, MAPK8IP1, TCEAL2, NSG2, PPP2R2B, SNN, ARNT2, WASF3, ST8SIA3, CHN1, PIANP, RAB3C, KIF5A, FBXL16, RUNDC3A, CADM3, PSD, DNAJC6, DLGAP1, C14orf132, GAS7, GAD2, STX1B, GALNT17,
SYN1, CLSTN3, UNC13A, NYAP1, RP5-1187M17.10, CNTN1, CTNNA2, ATP2B3, CAMKV, SYP, NAP1L5, NRXN1, RAB11FIP4, DIRAS1, VSNL1, SYT11, CDK5R1, PNMA8A, EPB41L1, HAPLN4, TMOD2, APBB1, KCNA2, STXBP1, LMTK3,
CPE, NCDN, PPP2R2C, NRXN2, RAB6B, JPH4, SLC17A7, SNAP91, RAB3A, SLC12A5, B4GAT1, SEPTIN3, PAK1, FAM131B, RASGRF1, GABBR1, SCG3, CTNND2, SALL2, PNMA2, KCNJ9, PRRT2, SCAMP5, SMIM10L2B, RTN3,
DNM3, PTPN5, CA11, TSPAN7, PCSK1N, PACSIN1, GRIN1, SEZ6L2, CNKSR2, SYN2, NDRG4, NDFIP1, CLIP3, NFASC, MTURN, PPFIA3, ENO2, RUFY3, WASF1, KIF5C, ANK2, ATCAY, CELF3, BSN, YWHAH,
ATP2B2, TMEM151B, GDI1, RP3-403A15.5, IGSF21, SNAP25, TAFA5, SLC8A2, MAP2, STMN3, PHF24, KIF1A, FXYD6, CELF5, KLC1, CAMK2A, ATP9A, KIF3C, PDZD4, FAIM2, NRCAM, PHYHIP, SYT1, FAM219A, APBA1,
SULT4A1, B3GAT1, CADPS, GNG4, DLG4, SRCIN1, TRIM24, PRR36, ADCY1, RIMS3, INPP5F, RPH3A, KIAA0513, IL17RD, LONRF2, DNM1, MAPT, ADGRB2, SV2A, KIF1B, KCNQ2, HPCAL4, SLC1A2, PTPRN2, GNAO1,
NAPB, CALM1, SCN2A, CASKIN1, RTN1, APBA2, CAMTA1, SLC22A17, CLCN4, BEX1, CDK5R2, ARHGEF9, SCN3B, CALY, SYT13, MAP1A, PJA2, BEX2, BRSK1, FAM163B, NPTXR, MAGED4B, PREPL, SPTBN4, PNMA8B,
DOCK3, PRKAR1B, CPLX2, CHRNB2, NMNAT2, RBFOX1, TMEM59L, APLP1, KCNC1, VAMP2, DCLK1, DPYSL4, UCHL1, DLG2, ZIC1, DIRAS2, OLFM1, SYT7, ATP6V0A1, PCLO, CACNG7, CEND1, SLC6A17, JPH3, MAPK8IP2

Set: Uniparental disomy paternal chromosome 14
